# TG(22:2(13Z,16Z)/16:1(9Z)/22:5(7Z,10Z,13Z,16Z,19Z))

Organism: Homo sapiens
Source: Harmonizome dataset HMDB Metabolites of Enzymes
Set type: metabolite
Association: protein-metabolite associations by manual literature curation
Measurement: association by literature curation

Genes (34):
- APOA1 (apolipoprotein A1)
- APOA4 (apolipoprotein A4)
- APOA5 (apolipoprotein A5)
- APOB (apolipoprotein B)
- APOC3 (apolipoprotein C3)
- APOE (apolipoprotein E)
- CD36 (CD36 molecule (CD36 blood group))
- CEL (carboxyl ester lipase)
- CES1 (carboxylesterase 1)
- CETP (cholesteryl ester transfer protein)
- CPT1A (carnitine palmitoyltransferase 1A)
- CPT1B (carnitine palmitoyltransferase 1B)
- CPT2 (carnitine palmitoyltransferase 2)
- DGAT1 (diacylglycerol O-acyltransferase 1)
- DGAT2 (diacylglycerol O-acyltransferase 2)
- LIPA (lipase A, lysosomal acid type)
- LIPC (lipase C, hepatic type)
- LIPE (lipase E, hormone sensitive type)
- LIPF (lipase F, gastric type)
- LIPG (lipase G, endothelial type)
- LPL (lipoprotein lipase)
- MGLL (monoglyceride lipase)
- MOGAT1 (monoacylglycerol O-acyltransferase 1)
- MOGAT2 (monoacylglycerol O-acyltransferase 2)
- MOGAT3 (monoacylglycerol O-acyltransferase 3)
- MTTP (microsomal triglyceride transfer protein)
- P4HB (prolyl 4-hydroxylase subunit beta)
- PLB1 (phospholipase B1)
- PNLIP (pancreatic lipase)
- PNLIPRP1 (pancreatic lipase related protein 1)
- PNLIPRP2 (pancreatic lipase related protein 2 (gene/pseudogene))
- PNPLA3 (patatin like domain 3, 1-acylglycerol-3-phosphate O-acyltransferase)
- PNPLA4 (patatin like domain 4, phospholipase and triacylglycerol lipase)
- SLC27A1 (solute carrier family 27 member 1)

Link: http://www.hmdb.ca/metabolites/HMDB54428
